Organism: Sus scrofa
Source: Gene Ontology annotations
Aspect: biological process
Evidence codes: IBA biological aspect of ancestor; IEA electronic annotation

Genes annotated directly (1):
- DMC1: involved in, IBA

Genes annotated directly: involved in, IEA (5):
- BRCA2 (BRCA2 DNA repair associated)
- RAD52 (RAD52 homolog, DNA repair protein)
- SPIDR (scaffold protein involved in DNA repair)
- SWSAP1 (SWIM-type zinc finger 7 associated protein 1)
- ZSWIM7 (zinc finger SWIM-type containing 7)

Further genes annotated to more specific terms (1):
- RAD51C (RAD51 paralog C)

GO term: DNA recombinase assembly
The aggregation, arrangement and bonding together of strand exchange proteins (recombinases) into higher order oligomers on single-stranded DNA.
Identifier: GO:0000730
Synonyms: Rad51 nucleoprotein filament formation
Parent terms: is a protein-DNA complex assembly; is a DNA repair complex assembly; part of double-strand break repair via synthesis-dependent strand annealing
Child terms with annotated genes: meiotic DNA recombinase assembly (1)
